Organism: Rattus norvegicus
Source: Gene Ontology annotations
Aspect: molecular function
Evidence codes: IBA biological aspect of ancestor; IDA direct assay; IEA electronic annotation; ISO sequence orthology; TAS traceable author statement

Genes annotated directly (8):
- Slc16a1 (solute carrier family 16 member 1): enables, IDA (has input (S)-lactic acid; has target start location external side of plasma membrane; has target end location cytoplasmic side of plasma membrane; has input (R)-lactic acid; has target start location external side of plasma membrane) PMID:8526936; IEA; ISO
- Slc16a3 (solute carrier family 16 member 3): enables, IEA
- Slc16a7 (solute carrier family 16 member 7): enables, TAS PMID:14622911; IEA
- Slc16a8 (solute carrier family 16 member 8): enables, IEA; IBA
- Slc6a11 (solute carrier family 6 member 11): enables, IEA; ISO
- Slc6a12 (solute carrier family 6 member 12): enables, ISO
- Slc6a13 (solute carrier family 6 member 13): enables, ISO
- Slco1a5 (solute carrier organic anion transporter family, member 1A5): enables, IDA PMID:16946558

Genes annotated directly: enables, IBA (5):
Slc16a11, Slc16a13, Slc16a14, Slc16a5, Slc16a9

Further genes annotated to more specific terms (35):
Slc22a30 Slc6a8 Tspo2 Abcd2 Slc16a12 Cd36 Fabp3 Abcc1 Slc17a5 Mpc1 Fabp5 Slc27a6 Abcd3 Cd36l1 Slc27a2 Fabp2 Slc27a5 Abcd1 Slc5a6 Slc26a6 Mpc2 Slc22a13 Slc25a35 Fabp1 Slc5a8
Fabp4 LOC134486712 Slc2a1 Slc43a3 Slc27a1 Slc27a4 Abcg2 Mfsd2a Ucp2 Slc5a12

GO term: monocarboxylic acid transmembrane transporter activity
Enables the transfer of monocarboxylic acids from one side of a membrane to the other. A monocarboxylic acid is an organic acid with one COOH group.
Identifier: GO:0008028
Parent terms: is a carboxylic acid transmembrane transporter activity
Child terms with annotated genes: creatine transmembrane transporter activity (4); lactate transmembrane transporter activity (5); uronic acid transmembrane transporter activity (1); biotin transmembrane transporter activity (3); pantothenate transmembrane transporter activity (1); fatty acid transmembrane transporter activity (23); formate transmembrane transporter activity (1); pyruvate transmembrane transporter activity (5); phosphoenolpyruvate transmembrane transporter activity (1); nicotinate transmembrane transporter activity (2); monocarboxylate:sodium symporter activity (3); 5-aminolevulinic acid transmembrane transporter activity (1)
